# pre-malignant neoplasm

Organism: Xenopus laevis
Source: Alliance of Genome Resources disease annotations
Evidence codes: IEA electronic annotation

A disease of cellular proliferation that results in abnormal growths in the body, which do not invade or destroy the surrounding tissue but, given enough time, will transform into a cancer.

Associated genes (11):
- foxp3.L (forkhead box P3 L homeolog): implicated via orthology, IEA based on FOXP3 (Hsa)
- ptch1.S (patched 1 S homeolog): implicated via orthology, IEA based on PTCH1 (Hsa)
- mapk1.L (mitogen-activated protein kinase 1 L homeolog): implicated via orthology, IEA based on MAPK1 (Hsa)
- gstp1.L (glutathione S-transferase pi 1 L homeolog): implicated via orthology, IEA based on GSTP1 (Hsa)
- gstm1.S (glutathione S-transferase mu 1 S homeolog): implicated via orthology, IEA based on GSTM1 (Hsa)
- ptch1.L (patched 1 L homeolog): implicated via orthology, IEA based on PTCH1 (Hsa)
- mapk1.S (mitogen-activated protein kinase 1 S homeolog): implicated via orthology, IEA based on MAPK1 (Hsa)
- foxp3.S (forkhead box P3 S homeolog): implicated via orthology, IEA based on FOXP3 (Hsa)
- ppm1d.S (protein phosphatase, Mg2+/Mn2+ dependent 1D S homeolog): marker via orthology, IEA based on PPM1D (Hsa)
- gstt1.L (glutathione S-transferase theta 1 L homeolog): implicated via orthology, IEA based on GSTT1 (Hsa)
- ppm1d.L (protein phosphatase, Mg2+/Mn2+ dependent 1D L homeolog): marker via orthology, IEA based on PPM1D (Hsa)

Further genes annotated to more specific terms (213):
adam9.L, adam9.S, akr1c3.L, akt1.L, akt1.S, alox5.L, alox5.S, alpl.L, alpl.S, amacr.L, anxa1.2.L, anxa1.2.S, anxa1.3.L, anxa1.3.S, anxa1.L, anxa1.S, apex1.L, apex1.S, ar.L, areg.L, areg.S, atm.L, aurka.L, aurka.S, aurkb.L,
aurkb.S, axin2l.L, axin2l.S, bcl2.L, bcl2.S, birc5.L, birc5.S, birc5l.L, birc5l.S, bnip3.L, bnip3.S, brca1.L, brca2.L, btg2.S, cadm1.L, cadm1.S, carm1.L, carm1.S, casp1.L, casp1.S, casp6.L, ccnb1.2.L, ccnb1.2.S, ccnb1.L, ccnb1.S,
ccnd1.L, ccnd1.S, ccnd2.L, ccnd2.S, ccne1.L, ccne1.S, ccng1.L, ccng1.S, cdh1.L, cdh1.S, cdk4.S, cdkn1a.L, cdkn1a.S, cdkn2b.L, cdkn2b.S, creb3l4.L, creb3l4.S, ctnna1.L, ctnna1.S, ctnnb1.L, ctnnb1.S, cyp19a1.L, cyp26a1.L, cyp26a1.S, ddb2.L,
ddb2.S, dlg1.L, dlg1.S, erbb2.L, erbb2.S, erbb3.L, erbb3.S, erbb4.L, erbb4.S, ercc2.L, ercc3.L, ercc4.L, ercc5.L, esr1.L, esr1.S, esr2.L, fancf.L, faslg.L, faslg.S, fgf6.L, fgf6.S, fgf8.L, fgf8.S, flt1.L, flt1.S,
fosl1.L, fosl1.S, fzd4.L, fzd4.S, hdac1.L, hdac1.S, hdac2.L, hdac2.S, hdac6.L, hif1a.L, hif1a.S, igf2r.L, il1b.L, il1b.S, knstrn.L, lef1.L, lef1.S, map2k4.L, map2k4.S, map2k6.L, map2k7.L, map2k7.S, mgp.L, mgp.S, mki67.L,
mki67.S, mlh1.S, mmp2.S, mmp9.2.L, mmp9.2.S, mmp9.S, msh2.L, notch4.S, nuf2.L, nuf2.S, oca2.L, pak2.L, pak2.S, pdcd1.L, pdcd1.S, pdgfra.L, pdgfra.S, pgr.L, pgr.S, phb1.L, phb1.S, polh.S, prkca.L, prkca.S, prss8.L,
prss8.S, pten.L, pten.S, ptges.L, ptges.S, ptgs2.L, ptgs2.S, ptk2.L, ptk2.S, rb1.S, rela.L, rela.S, runx3.L, runx3.S, sfrp1.L, sfrp1.S, skp2.L, slc30a4.L, slc30a4.S, smad10.L, smad10.S, smad4.L, smad4.S, snai1.S, socs1.L,
socs1.S, socs2.L, socs2.S, socs3.L, socs3.S, socs3l.L, socs3l.S, src.L, src.S, srsf1.L, srsf1.S, st14.L, st14.S, stat3.L, tert.L, tgfb1.L, tgfb1.S, thrb.L, thrb.S, timp2.L, timp2.S, tlr9.L, top2a.L, tp53.L, tp53.S,
tp63.L, tp63.S, tp73.L, tp73.S, tymp.L, vegfa.L, vegfa.S, xiap.L, xiap.S, xpa.L, xpc.L, xrcc1.L, xrcc1.S

Identifier: DOID:0060071
Synonyms: Precancerous Condition; precancerous conditions; Preneoplastic Condition; preneoplastic conditions
Parent terms: is a disease of cellular proliferation
Child terms with annotated genes: xeroderma pigmentosum (9); in situ carcinoma (193); actinic keratosis (6); Leukoplakia (13)
